GO term: negative regulation of postsynaptic density organization
Species: Mus musculus
Database: Gene Ontology annotations
Description: Any process that stops, prevents or reduces the frequency, rate or extent of postsynaptic density organization.
Identifier: GO:1905875
Synonyms: down regulation of post synaptic density organization; down regulation of post-synaptic density organization; down regulation of postsynaptic density organisation; down regulation of postsynaptic density organization; down regulation of PSD organization; down-regulation of post synaptic density organization
Parent terms: is a negative regulation of organelle organization; is a regulation of postsynaptic density organization
Regulates: negatively regulates postsynaptic density organization
Aspect: biological process
Evidence codes: IEA electronic annotation; ISO sequence orthology

Genes annotated directly (1):
- Cfl1 (cofilin 1, non-muscle): involved in, ISO; IEA
